Organism: Homo sapiens
Source: Enrichr library Virus-Host PPI P-HIPSTer 2020
Set type: human proteins that interact, or are predicted to interact, with a virus or viral protein
Resource: http://phipster.org/

Genes (24):
- BRCA1 (BRCA1 DNA repair associated)
- CDK2 (cyclin dependent kinase 2)
- EGFR (epidermal growth factor receptor)
- ELAVL1 (ELAV like RNA binding protein 1)
- ESR1 (estrogen receptor 1)
- EZR (ezrin)
- FN1 (fibronectin 1)
- GRB2 (growth factor receptor bound protein 2)
- ITGA4 (integrin subunit alpha 4)
- MSN (moesin)
- SFN (stratifin)
- SQSTM1 (sequestosome 1)
- SRC (SRC proto-oncogene, non-receptor tyrosine kinase)
- STAT1 (signal transducer and activator of transcription 1)
- STAT3 (signal transducer and activator of transcription 3)
- SUMO2 (small ubiquitin like modifier 2)
- TARS1 (threonyl-tRNA synthetase 1)
- VARS1 (valyl-tRNA synthetase 1)
- YWHAB (tyrosine 3-monooxygenase/tryptophan 5-monooxygenase activation protein beta)
- YWHAE (tyrosine 3-monooxygenase/tryptophan 5-monooxygenase activation protein epsilon)
- YWHAG (tyrosine 3-monooxygenase/tryptophan 5-monooxygenase activation protein gamma)
- YWHAH (tyrosine 3-monooxygenase/tryptophan 5-monooxygenase activation protein eta)
- YWHAQ (tyrosine 3-monooxygenase/tryptophan 5-monooxygenase activation protein theta)
- YWHAZ (tyrosine 3-monooxygenase/tryptophan 5-monooxygenase activation protein zeta)

Gene set: Human papillomavirus type 60 transforming protein E7 (gene: E7)
